# ubiquitin binding

Organism: Caenorhabditis elegans
Source: Gene Ontology annotations
Aspect: molecular function
Evidence codes: IBA biological aspect of ancestor; IDA direct assay; IEA electronic annotation

Binding to ubiquitin, a protein that when covalently bound to other cellular proteins marks them for proteolytic degradation.

Genes annotated directly (7):
- spe-48 (UBA domain-containing protein): enables, IEA; IBA
- rad-23 (UV excision repair protein RAD23): enables, IBA; IEA
- tli-1 (CUE domain-containing protein): enables, IEA; IBA
- dcn-1 (Defective in cullin neddylation protein 1): enables, IDA PMID:15988528
- stam-1 (Signal transducing adapter molecule 1): enables, IDA PMID:21193406; IEA
- dmd-4 (Doublesex- and mab-3-related transcription factor dmd-4): enables, IDA PMID:33021200
- hgrs-1 (Hepatocyte growth factor-regulated tyrosine kinase substrate): enables, IDA PMID:21193406; IEA; IBA

Genes annotated directly: enables, IEA (7):
ubr-5, F43C1.5, hrdl-1, apt-9, tmyb-1, vps-36, F44B9.5

Genes annotated directly: enables, IBA (11):
ubxn-3, C06E1.9, vps-28, ubxn-2, rae-1, bub-3, otub-1, wdr-48, ubc-23, tsg-101, H40L08.1

Identifier: GO:0043130
Parent terms: is a ubiquitin-like protein binding
